LINC00474 (Homo sapiens): relations recorded in MSigDB transcription factor motif sets

LINC00474 has its expression controlled by FOXA1; FOXF2; FOXJ1; FOXJ2; FOXQ1; MEF2A; NF1; SMAD4; STAT1.